Organism: Rattus norvegicus
Source: Reactome, Enrichment Map gene sets
Note: members projected from human orthologs

Genes (2):
Alox12, Alox15

Pathway: Biosynthesis of DPAn-6 SPMs
Identifier: R-RNO-9025106.1
